Somatotropes, Pituitary glands
Mus musculus, singleCellBase

Papers: Single-Cell RNA Sequencing Reveals Novel Markers of Male Pituitary Stem Cells and Hormone-Producing Cell Types
Tissue: Pituitary glands

Markers, PMID 30335147 (1):
- Gh (growth hormone)
